Organism: Homo sapiens
Source: DGIdb

Targets (12):
- HDAC1 (histone deacetylase 1): inhibitor; ChEMBL, GuideToPharmacology
- HDAC6 (histone deacetylase 6): inhibitor; ChEMBL, GuideToPharmacology
- HDAC8 (histone deacetylase 8): inhibitor; ChEMBL, GuideToPharmacology
- HDAC11 (histone deacetylase 11): inhibitor; ChEMBL, GuideToPharmacology
- HDAC4 (histone deacetylase 4): inhibitor; ChEMBL, GuideToPharmacology, TTD
- HDAC2 (histone deacetylase 2): inhibitor; ChEMBL, GuideToPharmacology
- HDAC10 (histone deacetylase 10): inhibitor; ChEMBL, GuideToPharmacology
- HDAC5 (histone deacetylase 5): inhibitor; ChEMBL, GuideToPharmacology
- HDAC7 (histone deacetylase 7): inhibitor; ChEMBL, GuideToPharmacology
- FGFR3 (fibroblast growth factor receptor 3): JAX-CKB
- HDAC3 (histone deacetylase 3): inhibitor; ChEMBL, GuideToPharmacology
- HDAC9 (histone deacetylase 9): inhibitor; ChEMBL, GuideToPharmacology, TTD

Compound: QUISINOSTAT
